# TG(18:0/18:4(6Z,9Z,12Z,15Z)/20:2n6)

Organism: Homo sapiens
Source: Harmonizome dataset HMDB Metabolites of Enzymes
Set type: metabolite
Association: protein-metabolite associations by manual literature curation
Measurement: association by literature curation

Genes (34):
APOA1 APOA4 APOA5 APOB APOC3 APOE CD36 CEL CES1 CETP CPT1A CPT1B CPT2 DGAT1 DGAT2 LIPA LIPC LIPE LIPF LIPG LPL MGLL MOGAT1 MOGAT2 MOGAT3
MTTP P4HB PLB1 PNLIP PNLIPRP1 PNLIPRP2 PNPLA3 PNPLA4 SLC27A1

Link: http://www.hmdb.ca/metabolites/HMDB45330
